Relations of Homo sapiens ANAPC13 in curated interaction databases, through Pathway Commons

ANAPC13 interacts with ANAPC1 (IntAct/DIP/BioGRID) [PMID 20360068, 25043029, 26083744, 27120157, 27509861, 28514442 and 1 more]; ANAPC10 (IntAct/DIP/BioGRID) [PMID 25043029, 26083744, 27120157, 27509861, 28514442, 33961781]; ANAPC11 (IntAct/DIP) [PMID 25043029, 26083744, 27120157, 27509861]; ANAPC15 (IntAct/DIP/BioGRID) [PMID 25043029, 26083744, 26496610, 27120157, 27509861, 33961781]; ANAPC16 (IntAct/DIP/BioGRID) [PMID 20360068, 25043029, 26083744, 27120157, 27509861, 28514442 and 2 more]; ANAPC2 (IntAct/DIP/BioGRID) [PMID 25043029, 26083744, 27120157, 27509861, 28514442, 33961781 and 1 more]; ANAPC4 (IntAct/DIP/BioGRID) [PMID 20360068, 22939629, 23078409, 25043029, 25490258, 26083744 and 6 more]; ANAPC5 (IntAct/DIP/BioGRID) [PMID 20360068, 22939629, 25043029, 26083744, 27120157, 27509861 and 2 more]; ANAPC7 (IntAct/DIP/BioGRID) [PMID 20360068, 22939629, 25043029, 26083744, 27120157, 27509861 and 2 more]; BUB1B (IntAct) [PMID 27509861]; C16orf87 (BioGRID) [PMID 33961781]; CDC16 (IntAct/DIP/BioGRID) [PMID 20360068, 22939629, 25043029, 26083744, 26344197, 27120157 and 4 more]; CDC20 (IntAct) [PMID 20360068, 27120157, 27509861]; CDC23 (IntAct/DIP/BioGRID) [PMID 20360068, 22939629, 25043029, 25416956, 26083744, 26496610 and 6 more]; CDC26 (IntAct/DIP/BioGRID) [PMID 20360068, 22939629, 25043029, 26083744, 27120157, 27509861 and 3 more]; CDC27 (IntAct/DIP/BioGRID) [PMID 20360068, 21043528, 22939629, 25043029, 26083744, 27120157 and 4 more]; CDC42 (BioGRID) [PMID 31478661]; CPNE2 (BioGRID) [PMID 33961781]; FBXO5 (IntAct/DIP/BioGRID) [PMID 26083744, 28514442, 33961781]; FZR1 (IntAct/DIP/BioGRID) [PMID 25043029, 26083744, 28514442, 33306668, 33961781]; MAD2L1 (IntAct) [PMID 27509861]; MOV10 (BioGRID) [PMID 22658674]; MYC (BioGRID) [PMID 35013218]; NXF1 (BioGRID) [PMID 22658674]; RIGI (BioGRID) [PMID 32513696].
ANAPC13 interacts with TAF4 (BioGRID) [PMID 26344197]; USP37 (BioGRID) [PMID 26299517]; WFS1 (IntAct) [PMID 32814053].
ANAPC13 is in a complex with ANAPC1 (IntAct) [PMID 9695848, 14681455, 15678131, 16364912, 16896351]; ANAPC10 (IntAct) [PMID 9695848, 14681455, 15678131, 16364912, 16896351]; ANAPC11 (IntAct) [PMID 9695848, 14681455, 15678131, 16364912, 16896351]; ANAPC15 (IntAct) [PMID 9695848, 14681455, 15678131, 16364912, 16896351]; ANAPC16 (IntAct) [PMID 9695848, 14681455, 15678131, 16364912, 16896351]; ANAPC2 (IntAct) [PMID 9695848, 14681455, 15678131, 16364912, 16896351]; ANAPC4 (IntAct) [PMID 9695848, 14681455, 15678131, 16364912, 16896351]; ANAPC5 (IntAct) [PMID 9695848, 14681455, 15678131, 16364912, 16896351]; ANAPC7 (IntAct) [PMID 9695848, 14681455, 15678131, 16364912, 16896351]; CDC16 (IntAct) [PMID 9695848, 14681455, 15678131, 16364912, 16896351]; CDC23 (IntAct) [PMID 9695848, 14681455, 15678131, 16364912, 16896351]; CDC26 (IntAct) [PMID 9695848, 14681455, 15678131, 16364912, 16896351]; CDC27 (IntAct) [PMID 9695848, 14681455, 15678131, 16364912, 16896351].